ML-7 CTD 00002750
Homo sapiens, Enrichr library DSigDB

Set type: genes related to a drug: targets, kinase assay hits, perturbation signatures and literature links
Resource: http://tanlab.ucdenver.edu/DSigDB/DSigDBv1.0/

Genes (34):
BIRC5, BCAR1, F2, ITGA3, ITGB1, PTK2, CYP2D6, CSF2, LAMA3, CYP1A2, ITGA6, MYH2, CXCL12, ACTA2, FADD, MYLK, CYP3A4, ITGB4, MYC, TDP1, MYL7, NCF1, CASP3, MAPK3, ATXN2,
DST, CCND1, MAPK1, COL17A1, MYL9, CTNNB1, RPS6KA5, CDH1, DRD1
